Colon Carcinoma
Homo sapiens, Enrichr library GeDiPNet 2023

Set type: genes associated with a disease
Resource: http://gedipnet.bicnirrh.res.in/

Genes (9):
- BRAF (B-Raf proto-oncogene, serine/threonine kinase)
- ERBB3 (erb-b2 receptor tyrosine kinase 3)
- MAX (MYC associated transcriptional regulator X)
- MUTYH (mutY DNA glycosylase)
- PPARG (peroxisome proliferator activated receptor gamma)
- PTPN12 (protein tyrosine phosphatase non-receptor type 12)
- PTPRJ (protein tyrosine phosphatase receptor type J)
- RAD54B (RAD54 homolog B)
- SRC (SRC proto-oncogene, non-receptor tyrosine kinase)
